Gene set: cell junction assembly
Species: Homo sapiens
Database: Harmonizome dataset GO Biological Process Annotations 2025
Description: A cellular process that results in the aggregation, arrangement and bonding together of a set of components to form a cell junction. (Gene Ontology, GO_0034329)
Link: http://amigo.geneontology.org/amigo/term/GO:0034329
Set type: biological process
Association: gene-biological process associations from curated gene annotations
Measurement: association by literature curation

Genes (102):
CDH19, NLGN1, DRD2, CDH22, PCDHB16, CDH10, DSG1, VMP1, CDH13, PCDHB11, CDH9, MYO9A, DSCAM, AMOT, OPHN1, BDNF, ITGA6, PCDHB3, NLGN2, PCDHB13, SLITRK6, RAB29, SDK2, FZR1, PCDHB9,
ZDHHC2, PLXND1, FLCN, PLXNA3, FLRT3, CAPZA1, DBNL, PTEN, POU4F1, CDH4, TRPV4, CDH2, FSCN1, PLXNB1, CDH24, GJA4, NRXN1, FZD5, DNM3, GPM6A, FN1, VSIG10, PKP4, CDH26, TLN1,
KIRREL3, TLN2, PLXNA1, NRXN2, FARP1, NRCAM, PLXNB2, SHANK3, CLDN3, CDH6, NLGN3, CDH17, MAPT, CLDN5, ADGRF1, GJD3, GRHL2, ADGRL3, PCDHB6, DNER, SDK1, CDC42, CDK5, DRD1, PCDHB14,
CDH8, CDH5, CDH20, CDH15, TJP1, PLXNC1, SH3BP1, PLXNB3, PLXNA4, ACHE, CDH11, CDHR3, CDH18, CLDN19, PARD6B, PLXNA2, SHANK2, SLITRK1, RYK, PCDHB4, PCDHB10, PCDHB2, CDH12, PCDHB5, RHOA,
SPOCK2, LIM2
